Progressive transformation of germinal centers
Homo sapiens, Enrichr library Rare Diseases AutoRIF Gene Lists

Set type: genes associated with a disease
Resource: https://amp.pharm.mssm.edu/geneshot/

Genes (15):
ABL1, ALK, BCL2, BCL6, BCR, CCND1, CD19, CD4, CD5, EFS, FAS, LMO2, NODAL, PDCD1, SRC
